resistance to chemicals: normal (spermidine)
Saccharomyces cerevisiae S288C, Saccharomyces Genome Database phenotype annotations

Parent terms: is a resistance to chemicals: normal

Genes whose perturbation gives this phenotype (2):
- TPO3 (spermine transporter): null, classical genetics, magnesium-limited synthetic medium PMID:11171066
- TPO2 (spermine transporter): null, classical genetics, magnesium-limited synthetic medium PMID:11171066
